# mRNA cleavage factor complex

Organism: Drosophila melanogaster
Source: Gene Ontology annotations
Aspect: cellular component
Evidence codes: IBA biological aspect of ancestor; IEA electronic annotation; NAS non-traceable author statement

Any macromolecular complex involved in cleavage or polyadenylation of mRNA molecules.

Genes annotated directly (7):
- CstF64 (Cleavage stimulation factor 64 kD subunit): part of, NAS PMID:19450530
- Sym (Symplekin): part of, NAS PMID:19450530
- Pcf11 (Pcf11 cleavage and polyadenylation factor subunit): part of, IBA
- Cpsf100 (Cleavage and polyadenylation specificity factor 100): part of, NAS PMID:19450530
- Cpsf5 (Cleavage and polyadenylation specific factor 5): part of, IEA; IBA
- cbc (crowded by cid): part of, IEA
- Cpsf73 (Cleavage and polyadenylation specificity factor 73): part of, NAS PMID:19450530

Further genes annotated to more specific terms (8):
- Clp (Clipper)
- Cpsf160 (Cleavage and polyadenylation specificity factor 160)
- Cpsf6 (Cleavage and polyadenylation specific factor 6)
- CstF50 (Cleavage stimulation factor 50 kD subunit)
- Fip1 (Factor interacting with poly(A) polymerase 1)
- Ssu72 (Ssu72 CTD phosphatase)
- su(f) (suppressor of forked)
- Wdr33 (WD repeat domain 33)

Identifier: GO:0005849
Parent terms: is a nuclear protein-containing complex
Child terms with annotated genes: mRNA cleavage and polyadenylation specificity factor complex (10); mRNA cleavage stimulating factor complex (3)
